# gga-miR-20b-3p

Organism: Gallus gallus
Source: miRDB v6.0
Method: targets predicted by MirTarget, scored from 50 to 100; a score above 80 is most likely real

Predicted targets, score 80 to 90 (73):
- ARHGEF3 (Rho guanine nucleotide exchange factor 3)
- ARHGEF33 (Rho guanine nucleotide exchange factor 33)
- ASPA (aspartoacylase)
- BCLAF3 (BCLAF1 and THRAP3 family member 3)
- BECN1 (beclin 1)
- BMT2 (base methyltransferase of 25S rRNA 2 homolog)
- CCDC47 (coiled-coil domain containing 47)
- COPS7B (COP9 signalosome subunit 7B)
- DET1 (de-etiolated homolog 1 (Arabidopsis))
- DPY19L4 (dpy-19 like 4 (C. elegans))
- DUS1L (dihydrouridine synthase 1 like)
- EHBP1 (EH domain binding protein 1)
- ESRP1 (epithelial splicing regulatory protein 1)
- FAM171B (family with sequence similarity 171 member B)
- FGF20 (fibroblast growth factor 20)
- FUT9 (fucosyltransferase 9)
- GPC5 (glypican 5)
- GRM3 (glutamate metabotropic receptor 3)
- GUCY1A2 (guanylate cyclase 1 soluble subunit alpha 2)
- HPGD (hydroxyprostaglandin dehydrogenase 15-(NAD))
- HSBP1 (heat shock factor binding protein 1)
- IL2 (interleukin 15)
- ITK (IL2 inducible T-cell kinase)
- JAG2 (jagged canonical Notch ligand 2)
- LNPEP (leucyl and cystinyl aminopeptidase)
- LOC100859020 (rab9 effector protein with kelch motifs-like)
- LXN (latexin)
- LYRM1 (LYR motif containing 1)
- MCTS1 (MCTS1, re-initiation and release factor)
- MYH10 (myosin, heavy chain 10, non-muscle)
- NAV2 (neuron navigator 2)
- NEK11 (NIMA related kinase 11)
- NUDCD1 (NudC domain containing 1)
- NUP153 (nucleoporin 153)
- NUP155 (nucleoporin 155)
- NUP54 (nucleoporin 54)
- OGFRL1 (opioid growth factor receptor like 1)
- PAPSS1 (3'-phosphoadenosine 5'-phosphosulfate synthase 1)
- PITPNM3 (PITPNM family member 3)
- PLS3 (plastin 3)
- PPARA (peroxisome proliferator activated receptor alpha)
- PPFIA1 (PTPRF interacting protein alpha 1)
- PRKAB2 (protein kinase AMP-activated non-catalytic subunit beta 2)
- RAB10L (Ras-related protein Rab-10-like)
- RHOBTB1 (Rho related BTB domain containing 1)
- RORA (RAR related orphan receptor A)
- RRAD (RRAD, Ras related glycolysis inhibitor and calcium channel regulator)
- RUFY2 (RUN and FYVE domain containing 2)
- SBDS (SBDS ribosome maturation factor)
- SH2B3 (SH2B adaptor protein 3)
- SLC35A3 (solute carrier family 35 member A3)
- SLC39A12 (solute carrier family 39 member 12)
- SLC7A13 (solute carrier family 7 member 13)
- SNX29 (sorting nexin 29)
- SOCS6 (suppressor of cytokine signaling 6)
- SPAST (spastin)
- STRAP (serine/threonine kinase receptor associated protein)
- TAB3 (TGF-beta activated kinase 1/MAP3K7 binding protein 3)
- THADA (THADA, armadillo repeat containing)
- TLCD3A (TLC domain containing 3A)
- TLE1 (transducin like enhancer of split 1)
- TMEM139 (transmembrane protein 139)
- TMEM164 (transmembrane protein 164)
- TMEM170B (transmembrane protein 170B)
- TMEM38B (transmembrane protein 38B)
- TMEM67 (transmembrane protein 67)
- TOX3 (TOX high mobility group box family member 3)
- TRIB2 (tribbles pseudokinase 2)
- TRPC6 (transient receptor potential cation channel subfamily C member 6)
- VPS54 (VPS54 subunit of GARP complex)
- VTG1 (vitellogenin 1)
- XKR6 (XK related 6)
- ZFAND1 (zinc finger AN1-type containing 1)

Predicted targets, score 90 to 100 (22):
- HSPB3 (heat shock protein family B (small) member 3)
- TCP11L1 (t-complex 11 like 1)
- TMEM161B (transmembrane protein 161B)
- RIPOR1 (RHO family interacting cell polarization regulator 1)
- CLASP2 (cytoplasmic linker associated protein 2)
- HHIP (hedgehog interacting protein)
- RAP1A (RAP1A, member of RAS oncogene family)
- PLK2 (polo like kinase 2)
- EIF5B (eukaryotic translation initiation factor 5B)
- SERTAD2 (SERTA domain containing 2)
- IDE (insulin degrading enzyme)
- YWHAG (tyrosine 3-monooxygenase/tryptophan 5-monooxygenase activation protein gamma)
- GPR63 (G protein-coupled receptor 63)
- TMEM72 (transmembrane protein 72)
- ZDHHC17 (zinc finger DHHC-type containing 17)
- DSCC1 (DNA replication and sister chromatid cohesion 1)
- ELF1 (E74 like ETS transcription factor 1)
- IKZF5 (IKAROS family zinc finger 5)
- SMURF2 (SMAD specific E3 ubiquitin protein ligase 2)
- STEAP2 (STEAP2 metalloreductase)
- LYPD6B (LY6/PLAUR domain containing 6B)
- C1QTNF2 (C1q and TNF related 2)

Transcript models since retired from RefSeq, score 80 or more (62):
- XM_003641637
- XM_003642995
- XM_004942758
- XM_004943028
- XM_004943729
- XM_004945080
- XM_004946673
- XM_015276098
- XM_015276239
- XM_015276358
- XM_015278045
- XM_015278887
- XM_015278888
- XM_015278889
- XM_015279861
- XM_015281968
- XM_015282004
- XM_015282005
- XM_015282006
- XM_015282007
- XM_015282008
- XM_015282610
- XM_015286317
- XM_015286879
- XM_015287010
- XM_015288097
- XM_015289673
- XM_015289675
- XM_015289942
- XM_015290229
- XM_015290310
- XM_015290311
- XM_015290313
- XM_015290315
- XM_015290427
- XM_015290428
- XM_015290433
- XM_015290619
- XM_015291977
- XM_015291979
- XM_015292386
- XM_015292409
- XM_015292414
- XM_015293052
- XM_015293053
- XM_015293054
- XM_015294302
- XM_015294493
- XM_015294806
- XM_015294807
- XM_015294809
- XM_015294810
- XM_015295126
- XM_015295127
- XM_015295845
- XM_015295846
- XM_015298029
- XM_015298031
- XM_015299768
- XM_015302242
- XM_415853
- XM_422156
